GO term: L-lysine transmembrane transporter activity
Species: Escherichia coli K-12
Database: Gene Ontology annotations
Description: Enables the transfer of L-lysine from one side of a membrane to the other. L-lysine is 2,6-diaminohexanoic acid.
Identifier: GO:0015189
Parent terms: is a basic amino acid transmembrane transporter activity; is a L-amino acid transmembrane transporter activity
Child terms with annotated genes: L-lysine efflux transmembrane transporter activity (1)
Aspect: molecular function
Evidence codes: IMP mutant phenotype

Genes annotated directly (1):
- lysP (lysine:H(+) symporter): enables, IMP PMID:1315732

Further genes annotated to more specific terms (1):
lysO
